# HNF4G (hepatocyte nuclear factor 4 gamma)

Organism: Homo sapiens
Source: ChEA3 tissue library, all tissues
Content: genes co-expressed with the factor in samples of this tissue

Co-expressed genes (300):
SI, MEP1B, FABP2, ACE2, MEP1A, GBA3, ENPEP, MYO1A, CPO, TMIGD1, SLC6A19, SLC5A1, APOBEC1, XPNPEP2, RBP2, CDHR2, FABP6, MUC17, MTTP, MOGAT2, MALRD1, CLCA1, GUCA2A, SLC10A2, CLRN3,
SLC7A9, PRAP1, GUCY2C, CDHR5, DPEP1, PLS1, SLC15A1, TM4SF20, AOC1, ALDOB, SLC5A12, BTNL3, SLC13A2, DEFA6, C17orf78, BTNL8, UGT2A3, ACE, ACSL5, CCL25, CDH17, GUCA2B, ITLN2, CES2, PRR15L,
CHP2, APOA4, SLC39A5, SLC23A1, CREB3L3, ISX, MISP, DEFA5, SLC13A1, KRT20, ADGRG7, HHLA2, MGAM, C11orf86, NAALADL1, GPA33, CUBN, LRRC66, PLB1, ZG16, AMN, NR1H4, ENTPD8, SLC51B, TSPAN8,
TUBAL3, ANPEP, PTPRH, NHERF4, DHRS11, PHGR1, EPS8L3, SELENOP, MUC13, DGAT1, VIL1, ALPI, DMBT1, KHK, MALL, CDX1, TMEM253, KCNJ13, B3GALT5, OLFM4, SLC5A9, LGALS4, REG3A, MGAM2, PBLD,
MUC3A, ABCG2, C1orf115, MAOA, CDX2, CYP4F12, USH1C, EPCAM, LRRC19, PPP1R14D, FAM3B, GNA11, RP11-400G3.5, NR1I2, ERICH4, ADAMDEC1, SDCBP2, CYP4F2, OAT, MS4A10, REG4, SLC3A1, AKR7A3, UGT1A5, BAIAP2L2,
CLDN15, HKDC1, POF1B, PLA2G2A, SPINK4, SLC46A3, OTC, RETNLB, UNC5CL, SLC1A1, FCGBP, CYP2C18, CYP2J2, MYO7B, TM6SF2, HEPH, NLRP6, PLCB3, DPP4, SOWAHA, PCK1, CCL15-CCL14, IL22RA1, CCDC68, HSD11B2,
FUT3, SULT1A2, TDP2, UGT2B17, NAT2, FABP1, HSD17B11, CLDN7, MTMR11, PCK2, GDA, SLC9A3, VILL, ST6GALNAC1, TINAG, HNF4A, TMEM45B, MYO1D, INAVA, TMEM82, UGT1A10, TFF3, SMIM24, SLC28A1, MYO5B,
AADAC, TMEM54, CDC42EP5, GPR160, ADTRP, SLC17A4, BCL2L15, SCIN, GIPC2, CAPN5, TMEM252, PLEKHG6, LGALS2, TRIM15, SLC26A3, FAM3D, PRSS8, NBL1, HPGD, RP11-407N17.3, PLA2G12B, GCNT3, ENPP7, LCT, EPB41L4B,
SLC6A20, SMPDL3A, G6PC1, SUCLG2, SEC16B, VDR, B3GNT3, CYBRD1, ANO9, ATP8B1, KLF5, BCO1, ANKS4B, SULT1A4, NOS2, GSTA1, RP11-77K12.7, ST14, MYH14, FAM110C, ENTPD5, CBR1, PEPD, ITLN1, CGN,
ARHGEF16, CD2AP, GGT6, SLC34A3, CAPN9, ACY1, C3orf85, ACOX1, REG1B, SLC6A4, TMPOP1, GMDS, KCNK5, CRYL1, TCN2, TKFC, SMPD3, MYO15B, ASAH2, TMEM238L, EPHX2, TREH, TMEM236, CCL21, TBX10,
SLC5A11, MYRFL, TMEM37, TJP3, ACADS, CDKN2B, PDZK1IP1, TRIM31, CIDEB, FAM151A, CASP5, AGR3, CMBL, CNDP2, MGAT4B, SECTM1, VNN1, IGHA2, FUT6, PRR15, VIPR1, NEURL1B, PYY, PIGR, ESRRA,
CYP3A4, SOWAHB, RETSAT, CLDN22, MUC2, SLC36A1, RNF128, HSD17B2, SLC44A4, TRPM6, GSDMB, PHLPP2, A1CF, FMO1, DQX1, ERBB3, AKR1C3, SLC2A2, ATOH1, MGAT4A, CORO2A, CBLC, CCL11, MME, DDC
